# positive regulation of myofibroblast differentiation (GO:1904762)

Organism: Mus musculus
Source: miEAA, GO Annotations mature

microRNAs (1):
mmu-miR-155-5p
